Organism: Mus musculus
Source: MSigDB 2026.2.Mm, Reactome pathways

Members (36):
Glb1 Chpf Dsel Chst13 Cspg5 Chst7 Bcan Chsy1 Chst11 Arsb Chst9 Csgalnact1 Hyal4 Chst3 Ids Dse Hexb Idua Gusb Hyal3 Hexa Csgalnact2 Dcn Glb1l Glb1l3
Cspg4 Hyal1 Bgn Ust Chst12 Chst14 Vcan Chpf2 Chsy3 Chst15 Glb1l2

Set: REACTOME_CHONDROITIN_SULFATE_DERMATAN_SULFATE_METABOLISM
Chondroitin sulfate/dermatan sulfate metabolism
Exact source: R-MMU-1793185
